Organism: Homo sapiens
Source: RegNetwork

Targets (14):
- CCND2 (cyclin D2)
- MAX (MYC associated transcriptional regulator X)
- E2F1 (E2F transcription factor 1)
- BRD8 (bromodomain containing 8)
- EP400 (E1A binding protein p400)
- E2F4 (E2F transcription factor 4)
- ESR1 (estrogen receptor 1)
- MYC (MYC proto-oncogene, bHLH transcription factor)
- MRGBP (MRG domain binding protein)
- KAT2A (lysine acetyltransferase 2A)
- BRCA1 (BRCA1 DNA repair associated)
- ATXN7 (ataxin 7)
- MITF (melanocyte inducing transcription factor)
- ACTL6A (actin like 6A)

Regulator: TRRAP (transformation/transcription domain associated protein)
